Organism: Mus musculus
Source: miEAA, GO Annotations indirect mature

microRNAs (49):
mmu-miR-34b-5p, mmu-miR-466q, mmu-miR-323-5p, mmu-miR-377-3p, mmu-miR-425-5p, mmu-miR-26a-5p, mmu-miR-30e-5p, mmu-miR-27a-3p, mmu-miR-541-5p, mmu-miR-224-5p, mmu-miR-17-5p, mmu-miR-449b, mmu-miR-129-5p, mmu-miR-5135, mmu-miR-3102-5p, mmu-miR-324-3p, mmu-miR-34c-5p, mmu-miR-298-5p, mmu-miR-1199-5p, mmu-miR-804, mmu-miR-3089-5p, mmu-miR-212-3p, mmu-miR-124-3p, mmu-miR-5107-5p, mmu-miR-709,
mmu-miR-340-5p, mmu-miR-692, mmu-miR-139-5p, mmu-miR-362-5p, mmu-miR-9-5p, mmu-miR-23a-3p, mmu-miR-665-3p, mmu-miR-5125, mmu-miR-139-3p, mmu-miR-1897-5p, mmu-miR-3082-5p, mmu-miR-3110-5p, mmu-miR-19b-3p, mmu-miR-449c-5p, mmu-miR-3057-5p, mmu-miR-155-5p, mmu-miR-34a-5p, mmu-miR-132-3p, mmu-miR-15a-5p, mmu-miR-759, mmu-miR-1195, mmu-miR-449a-5p, mmu-miR-24-3p, mmu-miR-301b-3p

microRNA set: proteasomal protein catabolic process (GO:0010498)
